abolished protein ubiquitination during vegetative growth
Schizosaccharomyces pombe, PomBase single-locus phenotype annotations

A cellular process phenotype observed in the vegetative growth phase of the life cycle in which the ubiquitination of one or more specific proteins, or of specific protein sites, does not occur.

Identifier: FYPO:0000912
Synonyms: abolished protein ubiquitylation during vegetative growth; protein ubiquitination abolished during vegetative growth
Parent terms: is a abolished protein modification during vegetative growth; is a abnormal protein ubiquitination during vegetative growth

Genes whose perturbation gives this phenotype (16):
- dma1 (mitotic spindle checkpoint ubiquitin ligase Dma1): dma1delta (deletion, Western blot assay) PMID:34674264; dma1-R64A (amino_acid_mutation, Not assayed or wild type, Other) PMID:36138017; dma1-I194A (amino_acid_mutation, Not assayed or wild type, Other) PMID:36138017; 2 more
- ubc4 (ubiquitin-conjugating enzyme Ubc4): ubc4-L10D (amino_acid_mutation, Not assayed or wild type, Enzyme assay data) PMID:23416107
- hhp1 (serine/threonine protein kinase (CK1 family) Hhp1): hhp1-1-280 (partial_amino_acid_deletion, Not assayed or wild type, Western blot assay) PMID:29742018
- rhp6 (ubiquitin-conjugating enzyme E2 2): rhp6delta (deletion, Co-immunoprecipitation experiment) PMID:23209828
- ppc89 (protein Ppc89): ppc89-DUB (fusion_or_chimera, Not assayed or wild type, Western blot assay) PMID:29975113
- any1 (arrestin-related substrate adaptor Any1): any1-PFPY/4A (amino_acid_mutation, Not assayed or wild type, Western blot assay) PMID:24876389
- pub1 (HECT-type ubiquitin-protein ligase E3 Pub1): pub1delta (deletion, Western blot assay) PMID:24876389; pub1delta (deletion, Western blot assay) PMID:22194353
- hhp2 (serine/threonine protein kinase (CK1 family) Hhp2): hhp2-1-278 (partial_amino_acid_deletion, Not assayed or wild type, Western blot assay) PMID:29742018
- hst4 (histone deacetylase, Sirtuin family, NAD-dependent Hst4): hst4-4SA (amino_acid_mutation, Not assayed or wild type, Western blot assay) PMID:34608864
- ubr1 (N-end-recognizing protein, UBR ubiquitin-protein ligase E3 Ubr1): ubr1delta (deletion, Co-immunoprecipitation experiment) PMID:23209828
- uba1 (ubiquitin-activating enzyme E1): uba1-F956D (amino_acid_mutation, Not assayed or wild type, Enzyme assay data) PMID:23416107; uba1-F689A,F701A (amino_acid_mutation, Not assayed or wild type, Enzyme assay data) PMID:23416107; uba1-F598A,F701A (amino_acid_mutation, Not assayed or wild type, Enzyme assay data) PMID:23416107; 2 more
- mad3 (mitotic spindle checkpoint protein Mad3): mad3-KEN2-AAA (amino_acid_mutation, Not assayed or wild type, gel electrophoresis) PMID:28366744; mad3delta (deletion, gel electrophoresis) PMID:28366744
- skp1 (SCF ubiquitin ligase complex subunit Skp1): skp1-A4 (unknown, Not assayed or wild type, Western blot assay) PMID:12668659
- cut20 (anaphase-promoting complex platform subcomplex scaffold WD repeat subunit Apc4/Cut20): lid1-6 (unknown, Not assayed or wild type, Western blot assay) PMID:12668659
- pcn1 (DNA polymerase delta processivity factor): pcn1-K164R (amino_acid_mutation, Not assayed or wild type, Western blot assay) PMID:16641370
- sid4 (SIN component scaffold protein Sid4): sid4-T275A (amino_acid_mutation, Not assayed or wild type, Western blot assay) PMID:24055157
